superoxide dismutase activity
Arabidopsis thaliana, Gene Ontology annotations

Catalysis of the reaction: 2 superoxide + 2 H+ = O2 + H2O2.

Identifier: GO:0004784
Synonyms: superoxide:superoxide oxidoreductase activity
Parent terms: is a antioxidant activity; is a oxidoreductase activity, acting on superoxide radicals as acceptor
Aspect: molecular function
Evidence codes: IBA biological aspect of ancestor; IDA direct assay; IEA electronic annotation; IMP mutant phenotype; ISS sequence or structural similarity; TAS traceable author statement

Genes annotated directly (10):
- AT2G46320 (Mitochondrial substrate carrier family protein): enables, IDA PMID:34434202
- AT3G56350 (Iron/manganese superoxide dismutase family protein): enables, IDA PMID:35193741; IEA; IBA
- CSD1 (copper/zinc superoxide dismutase 1): enables, IDA PMID:9765550; TAS PMID:9765550; IEA; IBA
- CSD2 (copper/zinc superoxide dismutase 2): enables, IDA PMID:9765550; IEA; IBA
- CSD3 (copper/zinc superoxide dismutase 3): enables, IEA; IBA; ISS PMID:9765550
- FSD1 (Fe superoxide dismutase 1): enables, IDA PMID:2263641; IMP PMID:23057508; IEA
- FSD2 (Fe superoxide dismutase 2): enables, IDA PMID:18996978; IEA; ISS PMID:9765550
- FSD3 (Fe superoxide dismutase 3): enables, IDA PMID:18996978; IDA PMID:9765550; IEA
- MSD1 (manganese superoxide dismutase 1): enables, IDA PMID:9765550; IEA; IBA
- MTM1: enables, IDA PMID:34434202
